# mitochondrial tRNA modification

Organism: Danio rerio
Source: Gene Ontology annotations
Aspect: biological process
Evidence codes: IEA electronic annotation; IMP mutant phenotype

The covalent alteration of one or more nucleotides within a mitochondrial tRNA molecule to produce a mitochondrial tRNA molecule with a sequence that differs from that coded genetically.

Genes annotated directly (1):
- gtpbp3 (GTP binding protein 3, mitochondrial): acts upstream of or within, IMP PMID:30916346 | involved in, IEA

Further genes annotated to more specific terms (3):
- mto1 (mitochondrial tRNA translation optimization 1)
- trmt5 (tRNA methyltransferase 5)
- trmu (tRNA 5-methylaminomethyl-2-thiouridylate methyltransferase)

Identifier: GO:0070900
Parent terms: is a tRNA modification; is a mitochondrial tRNA processing; is a mitochondrial RNA modification
Child terms with annotated genes: mitochondrial tRNA wobble uridine modification (3); mitochondrial tRNA methylation (1); mitochondrial tRNA thio-modification (1)
